urogenital membrane
Mus musculus, Alliance of Genome Resources curated wild-type expression

The urogenital membrane (TS:19-TS:26) is comprised of the urethral plate epithelium (cloacal endoderm-derived) and the surface ectoderm/skin (ectoderm-derived), where these two different epithelia are in direct contact. Part of the genital tubercle at TS:19, and then part of the genital tubercle of male/female from TS:20-25, then part of the penis/clitoris at TS:26.

Identifier: EMAPA:17378
Parent terms: part of genital tubercle
Aspect: anatomical structure

Genes expressed here (4):
- Elk3 (ETS transcription factor ELK3): (TS21, RNA in situ)
- Foxk1 (forkhead box K1): (TS21, RNA in situ)
- Lhx1 (LIM homeobox protein 1): (TS19, RT-PCR) PMID:8951075
- Sry (sex determining region of Chr Y): (TS19, RT-PCR) PMID:8951075
